Organism: Schizosaccharomyces pombe
Source: PomBase single-locus phenotype annotations

Genes whose perturbation gives this phenotype (5):
- bub1 (protein kinase Bub1): bub1-KD (amino_acid_mutation, Not assayed or wild type, microscopy) PMID:28497540
- moa1 (meikin): moa1delta (deletion, microscopy) PMID:25533956; moa1-T101A (amino_acid_mutation, Not assayed or wild type, microscopy) PMID:25533956
- par1 (serine/threonine protein phosphatase PP2A regulatory subunit B-56 Par1): par1delta (deletion, microscopy) PMID:16541025
- plo1 (Polo kinase Plo1): plo1+ (wild_type, Knockdown, microscopy) PMID:23770679
- spc7 (outer kinetochore KNL network protein, KNL-1 family member, blinkin, Spc7): spc7-12TA (amino_acid_mutation, Not assayed or wild type, microscopy) PMID:28497540

Phenotype: abolished protein localization to kinetochore during meiosis I
A cell phenotype in which the localization of a protein to the kinetochore of a chromosome does not occur during the first meiotic nuclear division.
Identifier: FYPO:0004763
Synonyms: abolished protein localisation to kinetochore during meiosis I; abolished protein localization to kinetochore during first meiotic nuclear division; abolished protein localization to meiotic kinetochore during meiosis I; protein localization to kinetochore during meiosis I abolished
Parent terms: is a abnormal protein localization to kinetochore during meiosis
Child terms with annotated genes: abolished protein localization to kinetochore during meiotic metaphase I (1)
